Organism: Homo sapiens
Source: Harmonizome dataset PFOCR Pathway Figure Associations 2023
Set type: pathway

Genes (8):
CARD11, DBNL, NSMAF, RPL30, SMARCE1, TEK, TRAF4, YWHAZ

Gene set: PMC3061884__F9
100 frequent associations obtained after p value cut off in MCL with CDCOCA (Pathway Figure Optical Character Recognition, )
Study: PMC3061884
Link: https://pfocr.wikipathways.org/figures/PMC3061884__F9.html
